# positive regulation of heme biosynthetic process

Organism: Sus scrofa
Source: Gene Ontology annotations
Aspect: biological process
Evidence codes: IEA electronic annotation

Any process that activates or increases the frequency, rate or extent of the chemical reactions and pathways resulting in the formation of heme.

Genes annotated directly (2):
- ABCB7 (ATP binding cassette subfamily B member 7): involved in, IEA
- MIMS2 (mitochondrial inner membrane scaffold 2): involved in, IEA

Identifier: GO:0070455
Synonyms: positive regulation of haem biosynthetic process; positive regulation of heme anabolism; positive regulation of heme biosynthesis; positive regulation of heme formation; positive regulation of heme synthesis; up regulation of heme biosynthetic process
Parent terms: is a regulation of heme biosynthetic process; is a positive regulation of tetrapyrrole biosynthetic process
Regulates: positively regulates heme biosynthetic process
